intermediate filament binding
Mus musculus, Gene Ontology annotations

Binding to an intermediate filament, a distinct elongated structure, characteristically 10 nm in diameter, that occurs in the cytoplasm of higher eukaryotic cells. Intermediate filaments form a fibrous system, composed of chemically heterogeneous subunits and involved in mechanically integrating the various components of the cytoplasmic space.

Identifier: GO:0019215
Parent terms: is a binding
Child terms with annotated genes: keratin filament binding (6)
Aspect: molecular function
Evidence codes: IBA biological aspect of ancestor; IDA direct assay; IEA electronic annotation; ISO sequence orthology; ISS sequence or structural similarity; NAS non-traceable author statement

Genes annotated directly (8):
- Eppk1 (epiplakin 1): enables, IEA; ISO
- Mtm1 (X-linked myotubular myopathy gene 1): enables, ISS; IEA; ISO
- Nes (nestin): enables, IEA; ISS
- Nme1 (NME/NM23 nucleoside diphosphate kinase 1): enables, ISO
- Nme2 (NME/NM23 nucleoside diphosphate kinase 2): enables, ISO
- Pkp2 (plakophilin 2): enables, IEA; ISO
- Synm (synemin, intermediate filament protein): enables, IDA PMID:15265691; IBA
- Ubqln1 (ubiquilin 1): enables, NAS PMID:10549293

Further genes annotated to more specific terms (5):
Krt14, Sack1h, Vim, Flg, Sirt1
